# abnormal retina rod cell outer segment morphology

Organism: Mus musculus
Source: Mouse Genome Informatics, Mammalian Phenotype annotations of single-gene genotypes

any structural anomaly of the retinal rod cell region which contains stacks of membranous discs separate from the outer cell membrane that are rich in the visual pigment rhodopsin

Genes whose perturbation gives this phenotype (20):
- Cerkl (ceramide kinase-like): Cerkl<em1Gmar>/Cerkl<tm1.1Geno> PMID:32658961
- Cln8 (CLN8 transmembrane ER and ERGIC protein): Cln8<mnd>/Cln8<mnd> PMID:8282051
- Cngb1 (cyclic nucleotide gated channel beta 1): Cngb1<tm1Sjpi>/Cngb1<tm1Sjpi> PMID:19339551
- Fmr1 (fragile X messenger ribonucleoprotein 1): Fmr1<tm1Cgr>/Y PMID:25153086
- hug (hugger): hug/hug PMID:9166582
- Mfsd2a (MFSD2 lysolipid transporter A, lysophospholipid): Mfsd2a<tm1Dls>/Mfsd2a<tm1Dls> PMID:27008858
- Msi1 (musashi RNA-binding protein 1): Msi1<tm1Okn>/Msi1<tm1Okn> PMID:18662689
- Ntrk2 (neurotrophic tyrosine kinase, receptor, type 2): Ntrk2<tm1Rohr>/Ntrk2<tm1Rohr> PMID:10516311
- Pank2 (pantothenate kinase 2): Pank2<tm1Jgt>/Pank2<tm1Jgt> PMID:15525657
- Pex1 (peroxisomal biogenesis factor 1): Pex1<tm1.1Sjms>/Pex1<tm1.1Sjms> PMID:24503136
- Prcd (photoreceptor disc component): Prcd<tm1Vya>/Prcd<tm1Vya> PMID:31189593
- Prom1 (prominin 1): Prom1<tm1Pec>/Prom1<tm1Pec> PMID:19228982
- Prph2 (peripherin 2): Prph2<Rd2>/Prph2<Rd2> PMID:7440795
- Rho (rhodopsin): Rho<tm1(EDNRB)Fji>/Rho<tm1(EDNRB)Fji> PMID:15939043; Rho<tm1(EDNRB)Fji>/Rho<+> PMID:15939043
- Rom1 (rod outer segment membrane protein 1): Rom1<tm1Mci>/Rom1<tm1Mci> PMID:10802659
- Rpe65 (retinal pigment epithelium 65): Rpe65<tm1Tmr>/Rpe65<tm1Tmr> PMID:9843205; Rpe65<rd12>/Rpe65<rd12>
- Rpgr (retinitis pigmentosa GTPase regulator): Rpgr<tm1Tili>/Rpgr<tm1Tili> PMID:10725384; Rpgr<Rd9>/Y PMID:22563472
- Sag (S-antigen, retina and pineal gland (arrestin)): Sag<tm1Jnc>/Sag<tm1Jnc> PMID:9333241
- Samd7 (sterile alpha motif domain containing 7): Samd7<tm1Tfur>/Samd7<tm1Tfur> PMID:28900001
- Sema4a (sema domain, immunoglobulin domain (Ig), transmembrane domain (TM) and short cytoplasmic domain, (semaphorin) 4A): Sema4a<Gt(OST393408)Lex>/Sema4a<Gt(OST393408)Lex> PMID:15277503

Further genes annotated to more specific terms (11):
- Stra6 (stimulated by retinoic acid gene 6)
- Gnat1 (G protein subunit alpha transducin 1)
- Cyp4v3 (cytochrome P450, family 4, subfamily v, polypeptide 3)
- Crx (cone-rod homeobox)
- Elovl4 (ELOVL fatty acid elongase 4)
- Chd7 (chromodomain helicase DNA binding protein 7)
- Pde6d (phosphodiesterase 6D, cGMP-specific, rod, delta)
- Mef2d (myocyte enhancer factor 2D)
- Cabp4 (calcium binding protein 4)
- Grk1 (G protein-coupled receptor kinase 1)
- Rdh12 (retinol dehydrogenase 12)

Identifier: MP:0008456
Synonyms: abnormal retinal rod cell outer segment morphology; abnormal ROS morphology
Parent terms: is a abnormal retina rod cell morphology; is a abnormal photoreceptor outer segment morphology
Child terms with annotated genes: short retina rod cell outer segment (13)
